Transcription factor: OLIG2 (oligodendrocyte transcription factor 2)
Species: Homo sapiens
Database: ChEA3 tissue library, muscle
Content: genes co-expressed with the factor in samples of this tissue

Co-expressed genes (300):
NKX2-4, TLX3, RRM2P3, NMU, HOXD13, MAD2L1, SMIM45, LMX1B, HMX1, TP73, ZDHHC22, CDC25A, PRDM13, KCNK5, RPS4X, MZT1, DUSP9, RHEBL1, CAMKV, FAM89A, F12, HMX2, DMRTA2, ZCCHC12, GS1-590J6.2,
RFC3, CKMT1A, CA8, RDM1, YWHABP1, MNX1, RNF138, KLRG2, ESX1, GLS2, SHMT2, PLAC1, ELSPBP1, SHISA8, PADI3, MAGEB1, CDX2, LBR, THOC3, PRDM12, HMGN1P35, HOXB9, FBL, SP9, NUP205,
CDT1, CKMT1B, NTN5, NKRF, CDCA7, GFI1, MIS18A, CRYGD, CYP27B1, PAX2, HPRT1, RP11-423H2.1, ZIC5, CTA-714B7.4, RBM11, HNRNPA1, RPL36A, LRRC10B, CENPH, CLPSL2, GAL, IGLJ2, SPDYC, NKX2-8, RNASEH2A,
EXO1, RP5-862P8.2, BPIFB3, BARHL2, FAM8A3P, RRM2, RP1-22N22.1, RPS2, RP4-668E10.2, MCM2, E2F2, PRELID1P1, CCT4, CDCA5, RFC5, RP11-543B16.2, FCF1P6, ZNF861P, ASF1B, MAGEC1, PHB1P10, PKLR, GPR50, DHFR, TUBB8P9,
TUBB8P6, BLOC1S2P1, FANCI, HMGA1P6, RAD54L, BPIFB4, RP11-147K6.2, CYCSP33, SUMO1P1, BEND4, LIN28B, PKN3, AC114755.4, RP11-672L10.5, ACTBP2, AC007919.18, PTP4A1P2, RP11-313E4.1, MSH2, SNRPB, RPS4XP21, RPL36AP6, RPS15AP9, EIF1P4, DDX6P1,
TUBBP8, RPL7P5, EIF4A1P6, RP11-166J22.1, PGAM1P2, RP4-580O19.2, CDC6, GLO1, SRP9, RP11-272G22.2, CNN2P10, CDC7, RP11-467N20.7, KRT8P5, RP11-440K22.1, RP11-126D17.1, EEF1A1P15, RP11-451J24.1, CTC-512J14.7, EEF1B2P2, CCDC154, AF131215.1, RP11-615I2.3, RP11-538P18.1, RANP5,
TUBB4BP7, RP11-305L7.5, GAPDHP29, PKMP2, CDC45, SLC7A3, EIF4EP5, CTB-85P21.1, CFL1P4, COX5BP1, RP11-44N17.1, FBXO5, CTD-2122P11.1, RP11-229A12.2, CLIC1P1, AC091654.7, PFN1P11, SCML2, PKMP4, PARP1, NCAPG2, RP11-452K20.1, RP11-438O11.1, AP000936.1, RP11-30K9.7,
ZIC3, RUMY4, CTC-448F2.3, RP11-388B24.4, ACTR3P3, CTD-2501O3.2, RP11-342M3.2, AC108039.1, TRAJ49, AC099535.4, RRP1B, CDK1, ASS1P6, RFC2, BTF3L4P3, ARHGAP19, PFN1P10, GNAI2P1, POTEKP, DPP3P1, AGK, CDV3P1, PRR13P4, CSE1L, RP11-543E8.2,
RPS15AP25, POTEJ, SDC4P, TECRP2, AC079305.5, TBPL2, AGBL5, MYBL2, RPS7P6, CDC42P6, MAP7D2, DTL, AC104651.2, RPSA, TRBV20-1, ESPL1, SNRPA, SHC1P1, RP11-716A19.3, CBX2, AC006445.6, HOXB8, UBE2WP1, CCNQP1, PTGES3,
RPL39, RP11-1029M24.1, ZBTB33, PRPS1, ENTR1P2, SLC25A5P5, RUMY2, ZIC2, SAR1AP1, RP11-478H16.1, CALCB, RP11-759L5.2, HSP90AB6P, CHTF8P1, YWHAE, RP11-8J9.5, NKX2-2, RPS8P6, CHCHD3P1, MAD2L2, GINS1, EN2, CTD-2350C19.5, CCDC117, VENTXP5,
CYP4F9P, RRM1, HNRNPKP3, HOXD11, NCAPD3, MIX23P5, DRGX, RPS4XP10, RP11-215P8.1, PEBP1P2, E2F6P4, NUS1P4, RPSAP31, CITED1, RHBDF1P1, TUBB1P1, RP11-416L21.2, RPL7AP38, NUP133, RP11-252C24.2, PA2G4P2, ARL6IP1P1, RP11-296A18.5, C9orf40, AHCYP7,
SOHLH1, ANKRD34B, AC111200.7, MAGEB18, PAICSP2, HPRT1P2, SEPTIN7P8, CYCSP48, FOXG1, RP11-369G6.2, DARS2, UBA2, CTC-260E6.2, BLM, EEF1G, VTA1P2, POU4F1, NUP160, GJA6P, GTPBP3, PMAIP1, PGK1P2, CKS1BP3, GMNN, RAC3
